# negative regulation of R8 cell differentiation

Organism: Drosophila melanogaster
Source: Gene Ontology annotations
Aspect: biological process
Evidence codes: IMP mutant phenotype

Any process that stops, prevents, or reduces the frequency, rate or extent of R8 cell differentiation.

Genes annotated directly (1):
- ed (echinoid): involved in, IMP PMID:12835388; IMP PMID:12835389

Identifier: GO:0045680
Synonyms: down regulation of R8 differentiation; down-regulation of R8 differentiation; downregulation of R8 differentiation; negative regulation of R8 differentiation
Parent terms: is a regulation of R8 cell differentiation; is a negative regulation of compound eye photoreceptor cell differentiation
Regulates: negatively regulates R8 cell differentiation
